# testis

Organism: Homo sapiens
Source: Harmonizome dataset GeneRIF Biological Term Annotations
Set type: biological term
Association: gene-biological term associations from literature-supported statements describing functions of genes
Measurement: association by literature curation

A typically paired male reproductive gland that produces sperm and that in most mammals is contained within the scrotum at sexual maturity. (BRENDA Tissue and Enzyme Source Ontology, BTO_0001363)

Genes (259):
HMMR, RTP1, CAMP, HIF1A, XIAP, KAT7, KIT, AZIN2, DYRK3, DCAF1, FAM9C, XPA, PFKM, LGR4, ASGR1, KLHL1, DAZ1, SLC2A8, FOXE1, TSPYL2, ANO1, ADGRA3, DAZ4, SPAG9, POMT2,
TRIM37, REEP1, ELMOD2, RAD23B, CCNC, RASSF1, AKR1C3, PROK1, FGFR3, GPR151, ERCC4, KLC3, NDRG3, HORMAD1, SELENOP, PROK2, UIMC1, ABCG2, SOX6, TCP10L, PCDH17, AHR, UBA1, MTHFR, DDX4,
PPP3R2, TSPY1, LPL, HORMAD2, IGH, TNRC6A, INHBA, ID4, ANG, PDHA2, TUBB3, ELP5, TGFB1, PGR, QTMAN, MLH3, PATE2, INS, CBLL2, WT1, CLU, BSG, NUDT11, ST3GAL4, TRPM3,
AR, PARP1, WDR17, KLF4, HMOX1, APC, PCNA, B3GNT8, ASGR2, ADGB, PTPN11, LYPD6, HMGB1, MAST4, ARNT, TRIM69, CXCL12, SRY, CCNB3, SPATA4, PWRN1, ATRX, NBEAL1, LINS1, GPER1,
GPRC6A, TEX55, PLAUR, NUDT10, DNAJB13, MEST, KHDRBS1, MYCBP, ROPN1, REG3G, PRICKLE2, GPAT2, B2M, CDH18, GATA6, ASB17, IGSF11, SPZ1, POTED, PATE3, ACE, DLGAP2, GJA1, TEX11, COL10A1,
CLDN11, PFKFB1, NANOS2, INSL3, NEWENTRY, CNGA1, SHCBP1L, SYCP1, SOX11, SPAG5, SLCO1C1, VDR, LIN28A, NOBOX, DUSP13B, PASK, PLAC1, AGER, HTT, AZF1, DDX3Y, CREM, RAD18, VSIG1, ARMC3,
POU5F1, PATE1, MRPL46, NKX3-1, USP26, BIRC5, STRA8, PATE4, FER, WDR77, AKR1E2, SPATA12, APOBEC4, NR0B1, XKR3, RGN, TSSK3, ABCB1, DCDC1, DDX53, LINC00273, TEX14, ATXN8OS, SYCP3, XKRX,
ZNF300, ADIPOQ, TERT, GHSR, ERCC1, DAZ2, PGK2, PLAAT4, NR5A1, PRICKLE1, MUCL3, CD9, FAM9A, MMP2, USP48, NPHS2, SLC22A16, RBMY1A1, ESR2, MALT1, CATSPER1, WIPF3, RAB43, NOSTRIN, LIPG,
RSPO1, CTNNB1, IGFBP3, YTHDF2, ATP2A1, AMH, TSSK2, PABPC3, TTYH2, SPINT2, SLC9B1, DAZ3, FGF8, DPPA2, MTRNR2L1, SOX9, EEF1A1, NHERF2, KIF2C, DMRT1, LYPD6B, PLAU, PTGDS, PDILT, CGB3,
MYG1, FSHR, PSME3, PARK7, ATP2B1, UGT1A, SPATA25, HCRTR2, NOS3, GHRL, SPATA7, RXFP2, TNFSF10, FAM9B, DNAJA1, GLUD2, CFAP91, NUTM1, FOS, FGFR2, LEPR, TPD52, SOX2, ESR1, HCRTR1,
MLH1, PRMT5, LEP, HLA-G, STK11, CYP19A1, FOXL2, OXCT1, TSSK1A
